row (relative of woc)
Drosophila melanogaster, ChIP-Atlas target genes

Method: ChIP-seq peaks within 1 kb of the transcription start site, averaged over public experiments; at most 1,000 genes are listed

Genes ranked by mean peak score (1000):
JYalpha, CG17698, mRpS10, CG34316, Art3, rdog, CG12581, ORY, Ssl1, Chro, CG18549, Rme-8, Sirt1, DnaJ-H, dpr16, Taf5, Pex6, Osi19, Sfmbt, CG5439, CG43925, orb, Cdc16, CIA30, CG7601,
Polr2H, CG11247, SLC5A11, capt, Tango14, CG8419, KLHL18, GCC185, Sox14, TppII, ND-MWFE, p38a, CG6178, alien, Try29F, CG18661, alpha-Man-IIb, yem, Ctl2, barc, Aef1, MFS18, CG3638, pes, CG32017,
CG32939, CG18542, CG17726, scpr-C, M1BP, CG8202, alpha-Man-Ib, Pdhb, Dpit47, Adf1, Unc50, CG8043, CG11755, SLIRP2, Mkk4, Qtzl, CG18789, ThrRS, Patsas, sturkopf, Herc4, CG1635, CG7988, CG7183, koko,
Wdr37, pre-mod(mdg4)-Y, pre-mod(mdg4)-X, pre-mod(mdg4)-W, pre-mod(mdg4)-V, pre-mod(mdg4)-U, pre-mod(mdg4)-E, pre-mod(mdg4)-C, pre-mod(mdg4)-AE, pre-mod(mdg4)-AD, pre-mod(mdg4)-AB, Cp190, CG4338, eca, CG18476, p24-2, Unc-115b, CG2100, CG1236, CAP, CG12093, Atg2, GluProRS, AP-1sigma, eIF4EHP,
CG18428, Bulli, CG10147, Tim10, Ppcdc, CG42497, CG42496, CG5846, CG4658, Taf2, CalpB, PIG-F, Lon, oxt, CG13807, CG7220, Daao1, mRpL37, Rbp1, PTPMT1, Hrd3, Iml1, scny, eIF1, RpL28,
CG7632, CG11309, TBC1d7, Myo95E, dgt5, CG8545, Uvrag, Drep4, ZnT49B, CG8778, SMC2, Ercc1, Nmda1, AspRS, Ing5, CG7099, tst, Pss, Nubp2, ERR, Atg18a, CG6610, CG13295, TBC1D23, Pino,
Spt3, DCAF12, MRP, Fibp, Deaf1, alphaCOP, CG13919, dup, SRPK, CG8188, SMC6, CG6204, Pyroxd1, CG10747, mRpS23, CenG1A, Afg3l2, cu, par-6, pont, Sirt6, temp, CG3071, Piezo, Acbp1,
l(2)gd1, Reps, Atg13, CG3744, CG31381, CG11089, Mtap, CG6550, Rev1, MED30, trem, idc, Fbw5, CG9147, rdx, CG3061, CG2747, kek1, Plap, CG31922, CG10139, SrpRbeta, CG6511, CG32022, CG7707,
Hsc70-5, CG8531, fmt, CG7376, yata, ATPsyngamma, qkr54B, Tes, CG42324, Nfs1, CG18787, Pih1D1, CG1227, Dtwd2, Lpt, CG5339, aurA, CG3281, SAK, Cdk12, Ctf4, CG8067, wal, CG13197, CG9467,
CG8526, VhaM9.7-b, COX8, Pex10, CG12099, Mettl2, Bgb, CG9948, CG10077, PPP1R15, Naus, E(z), Cnep1r2, Elp5, CG1275, PIG-C, Dpm2, CG12016, IleRS, Hem, AnxB10, ebi, AP-2alpha, tea, CG1513,
CG31705, CG8839, Mef2, CG10208, Mtl, CG5611, gb, CG5815, SMC5, CRIF, CG10274, Pdrg1, Pal1, mRpL39, Prosbeta2, Ino80, Aptx, CG1407, CG12129, CG9471, Polr2J, CG15141, RPA1, Mcm2, l(2)k09848,
CG7849, hid, wfs1, Nup133, klar, Nepl20, Nepl19, BORCS6, Vps33B, Fur1, CG7328, CG5199, for, Klp31E, CG5355, pad, SF2, Nhe3, CG11857, Wdr59, Snup, ProRS-m, CG42304, PNPase, Gprk2,
CG1764, CG1622, M6, Glg1, beta'COP, CG9302, trc, CG32221, Golgin245, l(3)73Ah, Syx8, CG32163, CG18577, XRCC1, CG3309, CG10376, CG10343, elm, MED27, eIF3c, CCHa1-R, l(3)04053, CG7369, Boot, Tmem63,
uno, p38b, CG9008, NUCB1, PGAP2, Clp, jtb, CG33217, ACOX1, Chd1, CG6565, Bem46, Bdp1, RNaseZ, CG12909, ana3, imd, Dp1, Son, Kap-alpha3, CG17834, CG30349, CCT8, cmet, cana,
dap, Vps20, Sec23, MTA1-like, rno, mri, Mis12, CG9953, sud1, PIG-S, CG11168, Mitf, yki, Gpat4, ph-p, Rad51D, CG8046, Epg5, Gyc76C, CG42637, Vps2, Exo84, pyx, CG33229, CG43273,
Kaz, Kmn2, tefu, Hsc70-4, rempA, Tspo, CG32115, Ddrgk1, prod, Cnx99A, Trm1, CG5446, GstE13, Tcs5, CHMP2B, CG31612, Hnf4, UbcE2M, Dhps, VhaPPA1-1, wda, Pex11c, CG18659, x16, CG43074,
PIG-G, CG1602, dnc, PpD3, CG12948, Mdh1, Cnot4, CG14100, net, mbc, Nup98-96, CG10602, Neurl4, tsr, sei, CG32452, ArfGAP3, Gdap2, Vps36, Liprin-beta, fsd, Pex13, Spf45, U2af50, PIG-Q,
su(Hw), Polr2I, RpL35, Rab18, slim, Ttd14, CG6330, CG6833, RhoGEF2, CG17294, CG13390, r2d2, brm, RanGAP, Hs2st, Herp, Arl1, Dad1, CG13384, Rrp40, GNBP2, GNBP1, Eno, Dph2, CG14860,
CG9705, mus302, CG7546, frc, Coq4, CG32176, nop5, CG2698, CG8507, CG12945, CG7639, fu, CG6659, CG8892, CG34126, rl, CG10628, Dus3, Rnb, Drice, Mms19, Kat60, Pi3K92E, Sec13, ATPsynCF6,
pix, Srp68, NiPp1, CG6805, CG7029, l(2)k01209, cnk, PolD2, Sqor, CG13933, Hibch, Atg4b, gish, Taf7, EMC1, aph-1, Snx21, mtgo, CG5757, CG5098, pds5, Mppe, ClpP, CG7841, CtsL4,
Glyp, CG32243, CG11357, Polr2B, 140up, Samuel, CG4297, eRF1, Rbbp5, vir, Sec61alpha, Ice1, Daxx, Tat, Rab11, phr, CG30383, NELF-B, CG12155, Src64B, CG15525, CG11504, rho-7, CG8298, Drat,
CG10804, CG10802, ND-30, CG15812, RpL34b, CG34117, Mical, CG3909, RnrS, CG34231, loj, CG10467, mRpL41, CG8079, Hrb87F, B52, me31B, Spn88Eb, Mau2, gek, enok, Rap1, vsg, l(2)k10201, cnn,
Non1, CG31683, CG18858, CG4686, CG4572, Su(var)2-HP2, Sec61beta, CG3857, CG3587, unc-5, CSN1b, Prp6, Cul5, Bicra, Ric, Asph, spas, bmm, Tdrd3, Miro, row, Chd3, CG33062, Mhcl, CG31687,
coro, drn, Oatp30B, LeuRS-m, Dhc64C, Cul3, larp, vlc, CG7044, Tbc1d22, kay, CG15118, CG15111, tweek, CG1582, CG15208, Spf30, Tmem18, DUBAI, Papss, MESK2, MED8, CG8929, tum, Uba3,
CG31145, ITP, CG14450, CG11367, Yeti, rumi, Usp12-46, Coa8, CG14818, Hydr1, Srp54k, Gen, Treh, CG10527, osp, mrj, msi, Lap1, Agps, Ube4B, sds22, Brf, Pvr, Nipped-A, CG40191,
gdl-ORF39, gdl, Z600, Zif, CG9727, CG11248, Als2, Clc, CG6951, CG17233, lqfR, CG13850, glo, COX5A, Dbp80, IKKbeta, CG5013, Usp8, Trm7-34, mRpL11, HtrA2, spi, Hcs, HDAC3, CG45100,
Cdc23, AOX3, GPHR, CG42391, CG11807, CG18094, CG10194, CG9853, Pgant3, CG14647, Best1, wde, CG12935, ago, CG1265, rdgBbeta, UQCR-11, SH3PX1, vtd, prage, Glo1, CG15011, CG1309, Rab39, Pdp,
RpL31, CG12929, eIF5B, armi, CG46463, CG4497, E(spl)m3-HLH, sut1, slv, mRpL24, betaggt-I, Pgant1, Eogt, MED7, Cap-H2, Usp20-33, SCCRO4, Pex23, CG8993, Snrk, CG1317, CG8112, Rel, Nmdmc, Mst85C,
Shc, aurB, Stam, CSN4, CG8726, NSD, BOD1, lin, Pgi, CG7879, Tmep, CG8155, Arf6, mRpL43, CG30183, CG34409, Nagk, Dyrk2, clu, CG8441, RhoGAP68F, ND-SGDH, Moca-cyp, Gfat2, BRWD3,
chn, Golgin97, Ndfip, Krn, CG7484, RtGEF, La, eEF1alpha1, RpL10Ab, CG9044, CG5946, CG11597, MagR, CG12379, Argk1, mthl15, mRpS21, Droj2, Sf3b3, CG42553, Gk1, Diap1, CG13876, Not3, garz,
CG8841, CG5056, cuff, CG13185, slx1, MED31, CG9775, Yif1, CG6425, ScpX, CG17597, TAF1C-like, Snap29, CG5554, Tl, mi, RabX1, pasi1, CG43102, l(3)72Dn, Tmx3, nes, Bet1, Mcad, Ank2,
pie, Wdfy2, mRpS7, chb, Cdk1, AsnS, CG6454, CG5746, CG3651, und, Taf11, Atpalpha, Icmt, mRpL20, cl, CG7382, Sumo, opm, dob, unc-45, CG11035, fws, Lamtor3, Mur2B, Tnpo,
Sf3b6, l(3)07882, SF1, Pgk, Sarm, Alg-2, CG32425, Pect, CG16972, cype, Ncoa6, Rpn8, CG18135, cact, CG1792, Mnat9, CG17065, BI-1, crol, RhoGAP71E, CG7656, Pcif1, Pfdn2, Noc1, hfw,
CG3740, CG7728, CG6664, pum, CG31279, Fntb, Ac78C, osi, by, cold, Ipk2, CG12343, CG12325, Dci, D19A, CG7386, Lasp, CG43954, Noa36, Hrb98DE, Tango11, LBR, mei-S332, Vrp1, Ptpa,
CG9662, Lamp1, CG42233, CG1971, P58IPK, Vha14-1, Gmppa, CG1907, spict, CG5776, RpL26, CG3902, CG5708, Sur-8, ix, CG12384, hoip, CG11899, DhpD, pelo, l(2)37Cd, l(2)37Cb, dlp, RecQ5, Grx3,
Naxd, CG15412, CG14079, Phyhd1, fl(2)d, CG13339, mal, Slik, CG11710, l(3)psg2, Pex16, Pex14, Smg5, Nnp-1, ERp60, Saf-B, CG5808, mop, CG33230, CG13926, ABCB7, Tmf, CG14435, Xbp1, CG42363,
CG42362, Tbcd, CG11723, conu, CG9667, CG4707, CG42361, CG42360, Arl8, mRpS24, Apc2, Vps11, Apoltp, Ada2b, d4, msps, Tnks, RASSF8, asrij, YME1L, Sgf11, CG7530, CG32202, hemo, CG43210,
Gbs-70E, CG31550, psidin, PIG-L, dos, CG17883, CG10098, Alh, Fdx2, CG15012, Charon, CG4887, gammaTub23C, Rrp1, wmd, levy, Ance, Nab2, fray, CG7694, GlcT, CG2921, Tim17b, Aldh, CG8128,
IntS6, Rtel1, CG8944, CCT6, faf, CG2126, Csk, ear, be, CG6276, CG44040, IntS3, piwi, CG12253, Nubpl, TfIIB, Bug22, pirk, Xe7, Atg17, CG13795, ph-d, cta, how, RpS15,
CG4927, CG42724, CG10286, Cyp6u1, Ufsp1, CG3961, Art4, Cul2, Elp1, roh, eIF2Bdelta, wdn, Prp39, Srlp, Aos1, Wdr33, CG2182, mRpS26, CG13698, CG7987, Smurf, CG30105, mei-218, mei-217, CROT
